# Diamond-Blackfan anemia 21

Organism: Homo sapiens
Source: Rat Genome Database disease ontology annotations
Evidence codes: IAGP association of genotype and phenotype

A Diamond-Blackfan anemia that has material basis in homozygous or compound heterozygous mutations in the HEATR3 gene on chromosome 16q12.1.

Genes annotated directly (1):
- HEATR3 (HEAT repeat containing 3): IAGP from ClinVar; IAGP from OMIM; IAGP from ClinVar PMID:25741868

Identifier: DOID:0061409
Synonyms: DBA21; Diamond-Blackfan Anemia 21
Parent terms: is a autosomal recessive disease; is a Diamond-Blackfan anemia
